GO term: regulation of respiratory gaseous exchange
Species: Bos taurus
Database: Gene Ontology annotations
Description: Any process that modulates the frequency, rate or extent of the process of gaseous exchange between an organism and its environment.
Identifier: GO:0043576
Parent terms: is a regulation of multicellular organismal process
Regulates: regulates respiratory gaseous exchange by respiratory system
Child terms with annotated genes: regulation of respiratory system process (5); positive regulation of respiratory gaseous exchange (4)
Aspect: biological process
Evidence codes: IEA electronic annotation

Genes annotated directly (1):
- MTERF4 (mitochondrial transcription termination factor 4): involved in, IEA

Further genes annotated to more specific terms (9):
GRPR, NMB, MTG2, TSHZ3, FTO, NMBR, GRP, MTG1, PHOX2B
